# GOMF_2_5_OLIGOADENYLATE_SYNTHETASE_ACTIVITY

Organism: Mus musculus
Source: MSigDB 2026.2.Mm, GO molecular function

2'-5'-oligoadenylate synthetase activity

Members (9):
Oas1d, Oasl2, Oas1f, Oas1c, Oas1a, Oas3, Oas1h, Oas2, Oas1e

Exact source: GO:0001730
